microRNA set: GO0004497 monooxygenase activity
Species: Homo sapiens
Database: miEAA, miRWalk GO mature

microRNAs (21):
- hsa-miR-221-3p
- hsa-miR-124-3p
- hsa-miR-26b-5p
- hsa-miR-320a-3p
- hsa-miR-488-5p
- hsa-miR-488-3p
- hsa-miR-24-3p
- hsa-miR-132-3p
- hsa-let-7a-5p
- hsa-miR-21-5p
- hsa-let-7e-5p
- hsa-miR-375-3p
- hsa-miR-340-5p
- hsa-miR-1-3p
- hsa-miR-92a-3p
- hsa-miR-335-5p
- hsa-miR-27b-3p
- hsa-miR-192-5p
- hsa-miR-107
- hsa-let-7b-5p
- hsa-miR-103a-3p
